Disease: mesenteric vascular occlusion
Species: Homo sapiens
Database: Rat Genome Database disease ontology annotations
Description: Obstruction of the flow in the SPLANCHNIC CIRCULATION by ATHEROSCLEROSIS; EMBOLISM; THROMBOSIS; STENOSIS; TRAUMA; and compression or intrinsic pressure from adjacent tumors. Rare causes are drugs, intestinal parasites, and vascular immunoinflammatory diseases such as PERIARTERITIS NODOSA and THROMBOANGIITIS OBLITERANS. (From Juergens et al., Peripheral Vascular Diseases, 5th ed, pp295-6)
Identifier: DOID:13252
Synonyms: mesenteric vascular occlusions
Parent terms: is a peripheral vascular disease; is a intestinal disease; is a Peritoneal Diseases; is a Arterial Occlusive Diseases
Evidence codes: EXP inferred from experiment; ISO sequence orthology

Genes annotated directly (4):
- ICAM1 (intercellular adhesion molecule 1): treatment, ISO PMID:7858885
- JAK2 (Janus kinase 2): EXP from CTD PMID:20434300
- SERPIND1 (serpin family D member 1): EXP from CTD PMID:1831893
- TREM1 (triggering receptor expressed on myeloid cells 1): ameliorates, ISO PMID:18091551
